Organism: Homo sapiens
Source: TFLink, small- and large-scale evidence (part 4 of 4)

Targets, continued:
GRB10, MEIS1, EIF2AK1, DGKA, SLC4A1AP, SLC47A1, BAZ1A, HSPA9, OGT, E2F7, CCSAP, ITGB5, MIS18BP1, PEX1, ACSF2, NPTN, TMEM182, IMPDH2, KHSRP, ZNG1E, CGB1, VPS35, RDM1, PHB2, APMAP,
SCGB1D2, CKLF, CIC, DENND2B, TVP23B, CCNB1, SMPD3, PLCXD1, SLC40A1, TMEM115, SRRM4, LONP1, MIEF1, ATP6V1C1, BMP6, FUT4, CRY2, GALK1, TMEM242, PRKAG3, KCNH3, KCTD10, GSKIP, TMEM60, FAM86C1P,
ZBTB7C, ARL13B, PPP2R1A, TGFB1, INSYN1, ACYP1, SRP9, MYLIP, NASP, LXN, TRMT10B, HDAC10, TRIM62, GPN1, OSMR, CABIN1, RORB, CAMK2N1, RAB3GAP2, SLC39A4, IL21R, TSEN2, TNRC6B, CDH1, TDP1,
PTRHD1, OLFM1, ZXDA, BMPR2, C21orf91, CYB561, DUSP14, RPS6KB1, TBC1D7, OR5A2, COX7C, FGF21, ZKSCAN8, ZC3H12A, ATP5MJ, FRS2, JPH1, SHBG, EPM2AIP1, TAB3, KIF5C, SPON2, AKAP10, SLC35E4, SCAMP1,
WDTC1, C12orf57, ARHGAP24, B3GNT9, TOMM70, TPM2, EWSR1, GIN1, GCA, BTG2, PCDH7, DDX56, GDF11, AHCYL2, WRN, DNAJC13, NUB1, FGD4, UBFD1, MEIOC, HBS1L, VPS33B, CKAP2L, ATP1B3, MMGT1,
MRPS26, ZNF764, DYNLT2B, UPP1, KPNB1, TMEM237, SRSF7, RDH13, AMPD3, MOB3A, TRIM45, TRAIP, AACS, RNF157, GPSM1, STK17B, TAF5, SDR16C5, FBXL9P, TRMT61B, UQCC1, GRIPAP1, SERPINH1, SEMA5A, ZIC1,
TRAP1, TSPAN10, TRMT61A, SIKE1, SH3GLB1, NANS, IFI16, TOP1MT, HSD11B2, HNRNPAB, TOR3A, DYSF, MED20, MSL2, ERAL1, IBTK, NDUFAF5, CHD1L, KLHL28, NEUROG1, PUS7, RABIF, HSDL2, CGGBP1, HSPG2,
NTNG2, ETFBKMT, EXOC7, CACNA1G, TMCO6, UBQLN4, ZNF155, TMEM151A, SPAG8, CORO7, PYCR1, IL1RAP, AGTPBP1, KCTD5, FIRRM, ETV4, IGF2BP3, LY6E, KDM4B, FCHSD2, METTL22, FMNL1, CD151, MAP3K6, PTPRG,
SLC5A7, NGLY1, C7orf57, FAM53B, TP53RK, BAIAP2L1, PRELID2, SMAP2, OSCAR, FAM81A, EEFSEC, PABIR1, KIF6, CDKN1C, NDUFB5, ODAD1, SKI, KHDC4, MDM2, ZC3H6, ATG4A, PCNT, PRXL2C, SWAP70, REXO5,
ZNF432, MTFR1, SFT2D2, NDUFV1, ZNF284, KIF14, HSPA14, TAS2R14, ZC2HC1C, SLC6A12, MRPL1, GTF2H4, DIS3L, RPGR, ZSWIM9, PAOX, LTV1, AKAP19, KLHL21, SERTAD3, RBM41, AASDH, FHIP2B, SPAG1, RCAN2,
IGF2BP2, RDX, TTC21B, B3GNT6, KCP, CLASP1, PBRM1, COPS4, NEDD4L, ZFAND1, CSMD2, RSL24D1, UBE3A, SLC25A36, SLC38A5, MRAP2, SAFB2, MRPS14, PALM, SNTB2, OTUD5, PIK3R1, ZNF318, UBE2D1, MRGPRF,
HDLBP, NDUFS2, SP110, DDX19B, AHI1, SNRPC, CYP26B1, BCL10, PARP15, MCOLN1, MYZAP, IFT74, SNAP29, LCN8, ODAD3, ASIC1, ARL4A, PXMP2, RAD52, NUP50, CCDC62, ZNF790, PSME1, MALL, RUNX3,
TRAM1, TLE1, NAT9, SSC4D, RPS2, PCSK6, SPARC, LIME1, TRPM4, GMEB2, ZNF567, HAS3, KMT5B, PCNX4, NDUFA7, XPO5, RPL4, SHROOM4, NR2C1, AGFG1, PTPN11, CAPZA1, ATP6V1G2-DDX39B, LARP1B, ANKRD13C,
PIGB, TMEM150A, NBEA, NFKBIB, FOXL1, BBS10, PRKACB, MISO1, RLF, TCAP, SLCO5A1, DACH1, KCNJ8, C9orf72, NDUFB1, FANCC, H2AC14, LIAS, SRFBP1, GDPD1, MTRR, RFX1, RAD21, UGCG, MLKL,
PRKG2, TRIM2, VPS18, IPO5, S100A5, FMNL2, BCL7B, ANAPC10, ZNF385A, MRPL55, KATNAL2, BSND, DNAJB4, WFIKKN1, FRYL, MAST3, BLMH, ALG1, RAB11FIP3, CAMSAP3, HEATR3, CKS1B, TF, ATE1, CHMP1A,
TLCD4-RWDD3, RPL11, CIMIP5, IPO8, TMEM150C, PARP3, ZNF521, NMRK1, TP73, LTN1, CDC37, TM7SF3, ZNF30, HDDC2, TBX2, RAB3IP, RRP15, TSLIG3C, EXOC5, UBL4A, GSDMA, FYTTD1, ZNF670, FBXL16, EAPP,
CGB2, MVB12B, ACKR2, C1orf105, GGA1, FASTK, CTSA, KCNA1, MINK1, C1RL, CCDC93, RGS17, CDNF, SLC17A2, UNK, KANSL1L, TIA1, WNT9A, LRRC57, ANKRD2, DLX1, SEZ6L2, MFN2, FNDC5, CRIP2,
CDKL1, SLC37A2, PDCD6, MSRB1, VPS9D1, DPYD, NDUFB2, RDH14, ZNF730, SOCS3, OBSL1, SGTB, LMX1B, LRRC9, CRY1, USP54, TRPC4AP, PTGER4, RPL36AL, NUBP2, IKZF4, DDX42, SLC20A2, PRIM2, ATAD3A,
PRRC2C, TDP2, RHBDD2, BLOC1S5-TXNDC5, WDR59, PARP10, PDCL3, WASF1, PALB2, HIBADH, GCLC, STAG1, ALDH1L1, UBXN10, HASPIN, UTP6, PIGU, MIPEP, RTEL1, CDH23, SLC39A7, GATC, SOBP, MOSPD1, C2CD2,
DRC3, HEBP2, CCDC171, TJP3, ATP13A2, MKRN2, HK1, TBC1D1, OGFOD1, CYB5D2, LYRM7, KICS2, HIPK3, EIF4G1, C7orf25, ZER1, AARS2, UNC50, UBXN11, SESN2, ZNF879, MPHOSPH8, TAFA3, CD58, CUL1,
BEGAIN, SLC23A1, SLC9D1, MGMT, HMBS, TBC1D10A, ZNG1B, RPS7, TUT4, NDUFS7, NINL, PAFAH1B2, KCTD3, DENND1C, CYTH2, CDKL2, ARPC4, CCR1, GSDMD, GALNT14, CDK3, NUDT19, MYCN, PIK3CB, UBC,
VPS26A, NTRK2, NBN, POLR3A, NVL, DNAAF11, CLPTM1L, INSM2, CERS4, CKB, MAPKAPK2, HSPB9, RYK, ZNF668, CAMSAP1, MLEC, CPNE4, AIFM1, BEND3, SDF2, THBS1, ZNF557, ZNF703, RUSF1, GRWD1,
BTD, RPRM, LFNG, ACSL6, C19orf33, PTPRN2, B3GALNT2, KIDINS220, DENND4A, RPS12, FNIP2, ADGRD1, EPO, DAGLB, SFSWAP, RICTOR, SRP54, TK2, IL6R, RBAK-RBAKDN, DRC4, PYGO1, YEATS2, ANKH, ZC3H7A,
HMGN2, NDUFB11, MAPK11, RPS10-NUDT3, BUB3, DEDD2, TAF9, ZNF726, SLC35G1, SYCP2L, PDK2, MRPL4, PLD1, EOLA2, ZNF345, FBXL4, SEMA4A, AAK1, CDV3, KIFC2, PRICKLE4, PBK, RPRML, TRAPPC3, ZNF711,
RPL17-C18orf32, FRMD4B, PAX6, NUDT13, BLOC1S6, RBBP9, ENKUR, TOX2, DHCR7, PPFIBP2, FDFT1, IKBKG, STOM, PLEKHG5, PPP2R5D, CNTNAP1, C11orf65, MLXIP, LOC645967, DYRK1A, SAT1, ISCA1, HGFAC, FOXQ1, BRPF3,
DNAAF4, GUCY1A2, FBXO16, BBOF1, DNAH10, CALM1, EP300, PQBP1, NDUFC2-KCTD14, RING1, RMDN1, SCAF4, NDUFA6, BIRC2, CTDSPL, TSNARE1, TNNI3, MSI2, H2AC4, IPO11, MVP, DNTTIP1, ROBO1, BPNT2, FBH1,
PPP3CC, ELOB, ICAM5, UPF2, DNAAF8, CEP19, SLC12A9, KRR1, ERGIC2, GLYR1, STAT3, TMEM223, CEBPE, MED27, NCK1, TIGD4, NFATC1, DOP1A, NIP7, PRDM8, EML3, BSCL2, ATP6V0B, FBXL3, GZF1,
GSK3A, MOB4, BLTP3B, CHKB, ZNF181, MYORG, TOPBP1, TMC4, COG4, MCM10, PIGK, TNR, NIPAL1, SP5, CFAP70, MCM5, ANXA2, DROSHA, PGM1, PDAP1, SLITRK5, XRCC2, PHF20, CRHR1, OMA1,
NABP2, CDK5RAP2, TMED3, DNMT1, TEX264, HS2ST1, ZDHHC3, H2BC9, RBM3, ETNK2, MTERF4, HSPB2-C11orf52, SEPTIN10, MAPK8IP2, MSH2, CHST12, PDPK1, YPEL3, LRRC36, PCTP, INTU, DAB2IP, VPS52, TBCA, SYTL3,
RBM12, UCHL3, APBB1, CEP63, PDK4, CBR4, PPTC7, UGGT1, LRG1, LRRC59, POP7, GDF1, NOAZFP, KRABD4, SPCS1, MCM3, CAMKK1, MAGOH, PLEKHG2, TRMT2A, DNAH3, POMP, GSS, ANGEL1, TRIM71,
ZNF570, WWP1, DHDH, MAP3K8, RSBN1L, GNB4, MCRS1, RCC2, NEBL, WARS1, GMPR2, CPSF1, CDH15, SLPI, ZFP1, PLEKHA5, ZBTB33, PILRA, SLC22A17, CDC50B, RTN4RL1, ARRB1, MED17, CSPP1, UQCC4,
NFATC3, USP5, INTS9, SMARCAL1, SDCCAG8, EP400, TRAJ47, RIMS2, KIF17, JADE3, C8orf44, ADORA2A, CATSPER4, SYT1, MEIOSIN, GPS2, SNX32, ANAPC4, H2AJ, CCDC30, SLC45A4, VAMP2, STRBP, SRSF10, ELAVL3,
TTC38, AP2A1, SLC12A7, FRMD8, DNAJA2, PRSS51, KCNH4, NUCB1, ANKRD50, CDK8, EMC1, SLC39A2, PRMT2IP, CPNE1, MTFMT, DGCR8, TMEM51, H6PD, DVL3, AMHR2, RFC3, ILF2, CHML, SPHK2, RTL10,
ARID4A, TIMCC, PUS1, TIMMDC1, SURF1, WIF1, CCDC117, TUBB3, MBTPS2, LAP3, FIP1L1, CENPN, TRAPPC12, PSIP1, POLR1E, KPNA5, COPB1, TLL2, G2E3, CIAO2A, TIPE1, PROZ, DOCK9, LETM2, SH3RF1,
RTN3, JOSD2, EBF2, AIF1L, EIF4B, ZNF438, GHSR, KAT8, RPL5, RAET1L, CCDC197, FAM199X, CFAP20, PICALM, SGO2, TAF5L, ZNF565, NMRK2, SMAD5, ASPM, HLA-F, ASAH2B, PLAUR, NGEF, LEO1,
HEY2, PEX7, ERLIN1, RAD51, NT5C3B, EXPH5, WDR7, ZNF324B, CKAP5, AP1G1, SHF, NAP1L1, RNF182, GIPC1, DCAF12, DCAF15, YWHAH, GNPNAT1, CYB5A, TTF2, REL, CFAP57, TESC, POLE3, SRSF1,
SLC2A1, ARHGDIA, CEP170, CCDC183, RHOG, H2BC26, EIF4E, SLC17A5, ZNF224, PATZ1, PTCD2, RAD54L, RPL26L1, SEMA3G, PNRC1, MCM8, CMC1, ZNF410, RASGRP3, ZFAND6, PDE3A, CFAP68, SOCS5, PPP4R3A, TMEM39B,
EXOSC3, FSCN1, TNS1, BRI3, SWSAP1, DNAH9, SORD, TMC1, CHGB, SET, KCNB1, REX1BD, DBX1, RDH5, GSTCD, RREB1, COMMD7, RASGEF1B, IL4I1, CALR3, MDS2, ZNF444, CFAP20DC, ADRA2A, GABRE,
TRPC1, SIL1, PAXIP1, RINT1, MBTD1, FAM171A2, SLC43A1, MCM4, EGR1, LONP2, TRIM47, PTCH1, ZNF736, MIOX, CDC14A, GINM1, SPG21, PEX3, ERICH6, E2F1, DZIP3, ADAMTS19, FBF1, ZNF582, FHIP1A,
YLPM1, ST3GAL6, ZNF25, CCNY, CCT4, PYURF, DNAJC7, COXFA4L2, SRSF9, TEX9, PECR, ZNF135, TFG, ZNF321P, GALNT10, NELFCD, ABLIM3, FER, DDX39A, VDAC3, MORN5, PDE7B, FADD, SAMD15, TRIM68,
PPP1CC, SASS6, AREG, RBM26, CMSS1, TXNDC15, RFFL, DYRK1B, PPIC, FLAD1, ZNF268, RAB42, DHRS11, ZNF587, ADCY3, BACH1, SLC41A3, ATP11B, PPP1R16A, NSUN3, BRAF, ZDHHC2, SNAP47, MYBL1, SUPV3L1,
PDZD7, ERMAP, C2, LRRC3B, IFI27L1, TNFRSF21, ZNFX1, CCDC125, BCAS2, ACBD6, STIMATE-MUSTN1, POLI, RARS2, CHD9, ELFN2, PGRMC1, PRELID3A, RXRA, PFDN6, CENPVL3, RHOF, KRT10, TUBGCP3, EEF1AKMT2, SPOCK1,
B4GALT5, C4BPB, KRAS, VWA7, ZEB1, CLNS1A, DBNL, CDCP1, HELQ, ZDHHC13, RND2, FRMD5, PLCB1, KLHDC8B, NMRAL1, LAMTOR2, FAM217B, DYRK3, CYBA, GIT2, GGCT, ZDHHC17, MID1, ACP7, ITGA1,
ANKZF1, EN2, PHF7, NPC1L1, PALS2, FDPS, PUM1, CDKL4, ATRX, MAP2K1, TMEM177, LGMN, PSCA, TTPAL, RABGAP1L, HPS6, SVOP, RNPEP, LARS1, RABAC1, CHIC1, MPRIP, ARHGAP11B, SH2D6, LCNL1,
ERCC2, STXBP3, TNNC1, APRT, GPR157, CAAP1, SGMS1, TRIP6, RPL8, ZBBX, EFNA1, ZNF837, ABCC10, PTEN, MRPL20, ISG20, HNRNPUL2-BSCL2, NPTX2, STYX, RAB40C, FAM131A, DTD1, PIGM, BAALC, PDIA4,
PFAS, TMEM35B, SLC25A25, DMGDH, GNAT2, CCDC77, RUSC2, DIDO1, GPRC5C, SELPLG, PTGFRN, UTP14A, SMIM8, MAST2, RBPMS, MTR, PPIH, HSCB, LYAR, ZNF660, RASA1, PPP1R35, SPRY1, GLI1, ZNF616,
TAOK1, RTN4R, ETFDH, TTC39A, NSUN5, THYN1, SOCS1, SRPX2, DPY19L2, SGCE, RBM22, EPB41L2, PANK3, GTPBP4, B4GALT2, ARSJ, RAB3GAP1, TPCN1, PRR35, ERBB3, PTPRM, SEC22C, FLNB, TLR6, CRYGN,
CHPF, POLE2, FZD6, ZNF197, RIPOR3, TPCN2, METRNL, XKR6, SPMAP2L, SDC4, UCP1, TPM3, MAGI2, ZSWIM8, PIMREG, TMEM39A, RGS9, MAP2K2, RIN1, HGS, PDCD4, ZNF732, HIF1AN, TMEM63B, GHRHR,
FBLN2, MIS18A, LAT2, SELENOT, SMIM36, E2F5, CDK13, TAF6L, NBPF19, INO80, F2R, THUMPD2, RPL22L1, TAB1, TMEM218, TFB1M, NCR3LG1, ATOSA, PRH1, TRIM21, CFL1, ATP6V1B2, IFI35, FUCA2, CYGB,
MORF4L1, URB2, PGGHG, CLCNKB, MRPL10, C20orf96, LIN37, TMCC1, OSGEPL1, PCGF6, DMXL2, MORN3, TGFBR3L, DCP2, RP1L1, TAF1D, DPEP3, ALKBH6, PPP1R3C, FBXO48, METTL2A, CCDC192, ARSK, TANK, FEN1,
FOXL2NB, COL1A2, C17orf100, NPPA, TTBK2, RPL28, TK1, ZFP36L1, KLHDC7A, SLC41A1, RPAP3, HS1BP3, SGK2, DCDC2, TACC3, IKBIP, PTPDC1, DAD1, TMEM254, GFOD2, PSMD6, UBAC1, SLC25A39, S100A1, PHGDH,
BGLAP, HLA-A, UBR3, NDUFAF8, BOD1, NDRG1, MAN2A1, FBXL12, CSAD, UBE2J1, SPDYC, SH3YL1, INCA1, HSD17B6, UBE2L5, BRAT1, USP10, RHEBL1, COBL, C6orf89, NRBF2, NIBAN2, ZC3HAV1, DNAJC3, RHBDL1,
STRAP, OR13J1, SEL1L2, USH1C, BBS5, TMEM8B, RNF31, CCL27, CSRNP1, PMS2, NAPRT, SF3B6, SETD2, GRM7, TMEM9B, EXTL2, PCDHGB7, RARB, ATG3, PLEKHN1, SLC35A4, BTN2A1, IDH2, STXBP5, ARPC5L,
CAND2, WWC2, MEF2A, SLC35D1, ZNF607, EIF4EBP2, RAB1B, TSPAN2, SLC35A2, IBA57, PRSS21, MSLNL, DIRAS3, MMRN2, PEF1, TRAPPC9, PTPRCAP, DEPDC4, PPEF1, BIVM-ERCC5, RPL15, TMTC4, TMSB4X, SEC14L1, S100A6,
LEMD2, PRSS35, KDM8, VANGL1, SMNDC1, KIF1C, FAR1, ITGB2, VWDE, CFAP91, LRSAM1, PSMC4, RNF220, FSD1L, MSRB2, SP140, IRF4, VRK1, CA12, ZNF709, CREM, VWA5B2, EXOSC9, PXDC1, PPP1R16B,
STIL, FOXF2, NUDT18, ELMOD2, IMMP1L, LAMA4, ALKBH2, ADAMTSL1, APEX2, LRAT, RGS10, RRP12, CSTF1, GAS6, PDE8A, LINGO1, HAGH, POLD1, CFAP206, PITPNC1, RIMBP2, NME5, ALDOA, REC8, RFC4,
WDSUB1, B4GALT6, IPPK, UNC45A, FKBP4, SCARA3, PKIG, MATR3, EID1, ATP8B1, CINP, SAR1B, TUSC3, PMVK, ZKSCAN2, HARBI1, SERPINB1, TBC1D12, KIF11, MSX2, GRK3, STK3, NCAPG2, COX6B1, DLEU1,
TYK2, MTX2, M6PR, ZSCAN22, RAD18, TMCO1, GPC5, SCAMP4, DUS4L, TLK2, CCDC42, DYNLL2, CHEK1, GPR39, DUS1L, STAR, PDLIM3, PDHB, IRF2, CAMK1D, SLFN5, COG8, COX17, ACTN1, ECHS1,
H4C1, SUGCT, ATP1A1, NOD2, RPL27, ACVR2A, ADAM11, BLTP3A, ATF6, PGK2, IDH3A, MRPS24, MACROD1, ATP6AP1L, NPRL3, TRIM3, LGALSL, FAM117A, RAB34, CELSR2, CACFD1, CC2D1B, PMEPA1, COX20, TGM2,
KMT2C, ELAVL2, G3BP1, ALOX5, MST1, IARS1, APOA2, NRP2, DUSP16, ZNF112, RPLP2, TEX261, CLDN15, RTL5, ZFAND3, MARCHF9, CCNC, CCNP, ERN1, POLR1B, KLF1, IQCB1, SEMA4D, CCDC6, WDCP,
LIN28B, NAA38, EEF2K, TRIM11, DGKE, TRMT112, TMEM259, CCDC60, PCCB, PARG, ELP5, TRPV2, FUT9, IWS1, KANK3, ADAD2, PPIB, KCTD7, RBM48, ZSCAN18, MICAL3, CUEDC1, SPIN4, SEC16A, EIF3I,
FBXL6, NEK2, NSG2, TM9SF2, IQSEC1, RTKN, GAS1, INTS5, NICOL1, ZNF433, CIAPIN1, MRPL50, LOC102723971, ZNF324, TAF11, SPAST, APLP2, BUD31, RPS23, LITAF, TRAPPC1, TRAM2, SNRNP200, NDUFAF1, VCF2,
GRID2, FBXL2, MBIP, ADO, SSB, BUB1, SDHD, GPS1, INHA, ATP6AP1, C5orf22, ZNF814, ACSF3, CDK2AP2, ALDH16A1, IER5L, GPAA1, DHX16, CIB1, VASH2, DBT, POU2F3, MALRD1, ST3GAL5, WAPL,
CHRAC1, TIGD1, ASPH, TBC1D13, CDC14B, HRH1, DIRAS1, SCO2, CNTLN, HROB, DMAC2L, SLC17A9, MAGT1, USP44, MTPN, CACNG6, CHD4, FGF8, BRCA2, PPARGC1A, CARD19, NOL6, PARVB, SPAG16, FAM193A,
LRRC8D, ZKSCAN3, ZNF827, ALPP, POMT2, FNDC3B, ATG2A, DLL4, ACD, HR, GET1, SLC60A1, RAD23A, GMFG, KCTD20, UBE3B, HAUS7, USP46, TRMT11, NDRG3, DRAM1, TRBJ2-3, SYS1-DBNDD2, PES1, NUDCD2,
MROH8, SCFD1, IFT70A, KIF26B, CEP290, ZNF326, DIXDC1, PNMT, DOCK11, MINDY1, STX12, MRPL45, PIGBOS1, ZNF439, SLC29A2, ZNF7, TICRR, RABEP2, NKG7, CUZD1, PLAA, PPP1R11, TJP1, PPP6R2, LUC7L2,
OTULIN, ACACA, UPF1, ACKR3, ACO2, ASXL1, TNRC18, DCAF13, SAPCD2, SPEF1, EPS15L1, QRICH1, ZNF232, ITPR3, ZNF500, PHLDB1, WASF2, LTBP4, FBXO4, PPFIBP1, KHK, HSPD1, STING1, MATCAP1, ZNF746,
ST3GAL3, SYNM, C1QTNF8, GTSF1, PIN4, EIF4EBP1, GLMN, MYPOP, CDC50A, PHTF2, RGCC, SLC19A1, SLC47A2, B3GNT4, NEK7, ZFYVE16, GRIK5, KLRK1, ICAM2, LAMTOR1, NSUN2, LAS1L, ATP6V1G2, PROKR2, TANGO2,
SAFB, TMEM134, NSA2, ANKUB1, EIF2A, MS4A1, CD83, ZNF547, MAPK6, TMEM97, TICAM2, TRAPPC4, ZBTB37, DIP2B, IRF7, HNRNPK, CAB39L, SORBS1, OFD1, THEM4, PSAP, LCN12, CCDC25, RNF43, RPL19,
CLTCL1, PANK2, AHNAK2, GAL3ST2, CXCL2, DUSP3, GPAT3, MISFA, SELENOH, KCNJ4, BIRC6, DCUN1D2, TSSK6, STEEP1, ALDH7A1, DIPK2A, C15orf61, NAA30, THEM6, ZBTB38, YIF1A, UGT1A6, CYB5R5, FGF2, ZNF675,
PLAC1, MARK4, SECISBP2L, TOX4, MOB1A, MIIP, TOP1, NDUFAF3, SECISBP2, ZNF554, NCBP2L, SHPK, PTPRF, PEBP1, DEK, FAM193B, ANKFY1, FBXW5, NDUFV2, RBSN, LRRC8A, GATA5, NOL11, GCSAML, ZNF418,
CCT5, PSMC3, JMJD7, CAMK2N2, TPD52, ORAI3, RIPOR2, DRC8, DCP1B, H3-3A, SEC61A2, HPCAL4, RGS1, NKIRAS1, GADD45A, MAN2B1, LOXL3, GOLGA5, TSACC, COQ7, ATP5F1D, CASD1, PCMTD2, PGM3, RIPK1,
HADHA, SGSM1, RHOH, PAPSS1, TPH2, RBBP8, GTF2I, TRRAP, PTPN6, AK7, CENPK, JPH4, CRK, CLASP2, BCORL1, ACAP3, BEST2, PSMC5, H2BC18, ARHGAP1, SUN2, CADM4, ANKRD36B, ZNF35, PSMD10,
SMARCA5, PMM1, SLC22A5, SLC46A3, RAB21, VPS72, EEF1AKMT4, CEP57, MYL5, STX16-NPEPL1, NUDC, HSBP1, GRPEL1, IDUA, CCDC124, ZBED4, RCC1L, PPM1B, CFAP144, SOCS4, TMEM11, BOLA3, SCAF11, RBMXL1, NUP58,
COMMD9, DKK1, SPRY3, OSBP2, BCAS4, TRERF1, TRIO, ARRDC1, ZNF559, PRKD3, TTC27, DCLRE1A, ZNF287, C11orf68, VIPR1, WDR6, PEDS1-UBE2V1, ZNF713, DHRS13, SLC14A1, CALML4, ERFE, RNF7, RSRP1, MACROD2,
ZNF83, TCF7, ABHD6, HID1, NPR3, RAB6B, DCAF4L2, PPIE, TMEM9, SNX14, TAF4, TBC1D16, HYLS1, MDH1B, ZBTB12, CDA, BRPF1, SLC67A1-AS, NRBP1, SCAF8, ZBTB8A, FGF16, CYP46A1, RHNO1, NISCH,
PSME2, ADAMTSL4, ZNF304, TMEM52B, TINF2, PTPN22, ARMH3, TPR, SLC35A5, ZXDB, L2HGDH, MMP11, ANKHD1-EIF4EBP3, ZNF121, PCMT1, C2orf81, CDK5R1, KLHL42, METTL25, NUDT1, UMAD1, PRELID3B, MYBL2, STK33, USP15,
FMO5, ANLN, ATXN7L1, HEXIM1, RNF145, LSG1, DRC2, ADGRE1, PRPS1, CREG1, LRATD2, ETHE1, MRM3, BAG6, TAMM41, MPDU1, MAPKAPK5, NIPA1, HDHD5, MBTPS1, PARP8, LRRC47, DOK1, GORASP2, ZC3H12C,
RIC8A, DNAH14, RAB31, PRPF31, ANKRD42, ERVK3-1, GEN1, ATP8B2, NAA40, PEG10, KLF6, TCEAL8, FAAH2, PACRGL, ZFPM1, RUFY2, ANKRD10, FHAD1, MELK, FAM219A, MTCP1, PLPP1, ZP3, KDELR2, LEF1,
PNKD, IL23R, GATM, ZC4H2, IREB2, CXCR4, USP51, UBE2W, H2AC18, DUT, CLCN7, SLC25A35, PPM1A, PLOD1, DYNC1LI1, FBXO32, TSPAN13, CEBPZOS, ZDHHC5, CILP, ELOVL1, ZC3H4, SCG3, APOE, CNOT3,
SNAP25, DNAJA1, SIAH3, SNRPB2, ACCS, TSC1, DEFB1, OBSCN-AS1, PROSER3, TTC9C, PLRG1, FUT1, AKR1C3, MKNK1, MCPH1, GGA2, EHD2, WIPI1, DSTN, NIF3L1, TMIE, EMC2, TRABD2A, RTN4IP1, CCDC191,
ATP5MC2, BRF2, S100A11, MED13L, TMEM127, ZNF503, SP8, TFAP2A, TCN2, CISD3, HK3, GSR, KLHL40, CRADD, S100A3, BPIFB3, SDHAF4, CNTRL, ZNF16, DLEC1, SLC16A9, ECE1, ARMC5, HNRNPA1, MZB1,
YPEL1, RAB14, S100PBP, DCK, IL20, MYOCD, EDEM2, SMIM22, SLC16A11, ARHGAP22, DNAJB9, HAUS3, ARL1, EDEM1, ANKRD36, MXRA7, CD2AP, ACTR1A, LDAH, GPI, COL27A1, BRMS1, PRMT3, TPK1, IFITM5,
NBEAL1, SNRPA, CCDC24, KIAA0319, SSH1, POMK, ITPK1, GTPBP10, C3orf86P, BEST3, AP3B1, DDC, KLHL17, STK38, MTF1, MAP3K12, RRAD, RPS16, ZNF358, SYNGR2, IRF5, LAMTOR5, METTL16, CCDC122, IFI6,
CXCL5, APIP, MAGEH1, NWD2, MSRA, FGFBP3, WDR91, DNAJB6, EXO1, HERC1, FLNA, UBLCP1, DAP3, ADRA1A, HNRNPD, KYAT1, G3BP2, ZSCAN9, CLTC, ARMC6, KLHL6, RCE1, RALGPS2, BCKDHB, OAS1,
RBM10, SCML1, CSHL1, CCDC71, CEP20, ZNF74, BCL9L, ZNF655, ZNF670-ZNF695, CREBZF, STK26, ZNF625-ZNF20, PDLIM7, CCL26, KCTD19, GABARAPL2, NCS1, DCTN1, DRAP1, NHLRC2, DPF2, RBFOX3, LCA5L, MAP3K14, SRPRA,
COPRS, KCNK15, CCDC184, LVRN, HMGB1, KDF1, AP4B1, HELZ2, NOP9, EXOC3L4, HPSE, SC5D, PAX9, ADAT2, ZNF267, HSD17B8, CIITA, CRIPT, VCPKMT, EAF1, FERMT3, ACAD8, NDUFA13, RAP2B, DOCK4,
GPM6B, MTCL3, GORASP1, KLF3, TNKS, PRPF40A, SLC2A12, TPBG, MLNR, ZFP90, PPP1R13B, MOB3B, TAF7, SPRED2, CRMP1, ANKRD46, UGT8, LUZP1, SKIDA1, ADAMTS20, TMCO4, CEP70, FAH, NPRL2, NPFF,
ZNF600, RPS15, PHF1, DDX24, NAGLU, F12, CNOT6L, POU4F2, IFI30, PIEZO1, RNF6, MAOB, MAT2A, CFAP100, ZNF485, MBNL2, DHFR2, PPFIA3, WSB1, HOXA13, PAAF1, RASSF5, DYNC2I2, ZNF706, HELLS,
UBE2G1, DLX3, PTGS2, MAMDC4, CDCA8, WHAMM, ADGRB1, TMEM41B, OCRL, SYCE2, EXD3, FKBP14, ARL10, CDYL, COMTD1, PPIL3, OVOL1, BCLAF1, ABHD18, PRR13, FBXO28, DHX8, NOP14, TM9SF3, IZUMO4,
GSTK1, SPTAN1, MRPS25, STARD3NL, AKR1B1, CDC42EP2, MPZ, JUND, ZNF177, DGKG, SLMAP, PCNX1, R3HDM2, ACP2, GRIP1, P2RX1, ZNF586, WWC1, ZNF462, AKR1E2, AFMID, STRN, PCDHB3, SNX1, DAPK3,
USP32, TMLHE, ELOVL2, RAB11FIP1, MMEL1, PRNP, TNPO1, PNISR, MAN1C1, AMFR, MAU2, CCND3, SNRPD3, HCFC1R1, MAGED2, CIMAP1B, SH3BP5L, MRC2, TMEM175, CRACDL, SERGEF, DKKL1, CDK5RAP1, FOXJ2, CELF2,
SIPA1, MRPS6, EML4, PPP2CB, OSBPL7, LMF1, MTA3, AXIN1, PCK1, ATXN1, ASTE1, APPL1, CITED4, ZNF615, GAPDH, EHBP1, MTOR, LBHD1, ZNF160, DNAAF2, CFAP418, SEC62, BRD1, MR1, ISM1,
OGFRL1, PLK1, GOLGA8B, STARD7, RSAD2, MPV17, NECAP1, GNB2, MAPK13, ASMTL, HIC1, PLK4, LRCH1, RBP5, TSPO, NECTIN1, TREX1, ZNF18, ZNF510, SEL1L, ARF4, CHEK2, TMEM126A, GADD45G, PELI3,
VPS33A, NUCLEOLIN, MTDH, SH3RF2, HABP4, TSPAN19, GCHFR, MSX1, DOCK5, ANTXRL, TMPRSS4, EFHD2, PHLDB2, ADPRHL1, LONRF1, FOXRED1, SMCR8, GTF2H2C, VPS37B, PREB, LRP3, NCKAP1L, GATA3, TCEAL4, SLC44A2,
PPP5D1P, NUDT9, SDHB, STK24, ARMCX6, ARRB2, PANK4, BMI1, CABLES1, DNAJB14, SRP72, ZNF572, RERE, NT5C, ARL6IP5, IGFBP4, EPB41L4B, CCT3, FAM221A, CAV1, UTP15, CCDC61, METTL5, MRPL49, SERPINB8,
CAMSAP2, GTF2E2, OSBPL9, SDF4, SMYD2, TMUB1, TIRAP, NKIRAS2, PDP1, BMS1, ERMARD, RHOT1, MYO5B, TMEM121, UTP23, FOSL2, PPP1R3D, C1QTNF6, MIGA2, MBLAC2, PFDN1, ZNF592, ATP5F1A, HYAL1, RHBDL2,
PCBP1, HOXB3, EXOC1, DNAAF9, PIK3AP1, ARRDC4, TRAPPC2B, SLC38A9, NUP210L, GSDMC, ACSL4, MRPS33, FKBP7, MX1, RPL35A, TFAP2C, HSPA4L, PRRC1, TET2, UPF3B, PALS1, SPATA7, TBC1D9, RBX1, CSNK1G3,
NUDT16, DNAJC30, AP2M1, IL18, TMEM184C, NLGN2, SYT9, C5AR1, ZNF787, ATP7A, GLB1L, KCNH6, EMSY, MVK, HDAC3, OPTN, TPM1, ASL, SMPD4, RAPGEF6, CYP4F12, HES3, HES7, DBP, RNF170,
MISP, GPATCH3, UBA3, THAP3, BOLA1, PFKM, WWOX, PSMA1, STARD4, SMC4, RAB9A, MARK1, CERS6, FZD7, PLAG1, PIK3CA, DOK3, PFN4, MIGA1, ZNF296, RIGI, MRPL42, CLN6, MRPL39, PNP,
RNPC3, EEF1G, NUMB, SIX4, TCIRG1, THOP1, TMEM160, PRKAG1, CD79A, SNX17, ATIC, IFRD2, ZNF292, TRDMT1, NRSN2, SSC5D, GLUD2, SETD3, ZNF611, LRCH4, ITGA2B, TSC2, BRIX1, CDC73, BANK1,
ZNF763, ZNF185, RBM5, SYT12, SMO, TTC16, TMEM234, CHAC2, SMUG1, PISD, ZFHX3, KIAA1143, ZNF525, SLC26A1, HDDC3, IL24, ANKRD34A, CD36, FRMPD4, RNF26, C1GALT1C1L, ARL16, PLPPR2, TEX15, MVB12A,
TEX38, FADS3, CASK, PSMD12, UBE2R2, PUM3, SNAPC1, DDX3Y, ESPNL, RPS28, LSM4, PHRF1, ZNF148, NOXA1, DYNC2LI1, GTF2IRD1, ZNF619, HYKK, TNFAIP8, DNAJB5, USP6NL, KIAA1217, TBL3, SETD1B, NPAS3,
PTOV1, LRRTM3, CCZ1B, ASPDH, USP16, SACK1D, PLK3, AKAP9, CASP8, CLN5, HINT1, HOXC13, RGL3, STX10, WFS1, ANKHD1, DDX28, SPDL1, ZNF214, CDK17, GPRIN1, TRIM36, UBA7, SLU7, SNX10,
CAMP, IQGAP2, RPL35, ZBTB26, TMEM135, ATP5MK, UBP1, YAE1, COASY, RXYLT1, CES2, ZBTB7A, NIPSNAP1, VEGFB, ENTPD8, DLK1, CCNE1, DDX10, HNRNPC, IK, C6orf132, ELOC, DNAJB2, FA2H, PTGER3,
CCNI, NR1H3, RNF13, FN3K, DEMA1, C6orf58, ZNF652, FBXO3, B3GNT2, TSGA10IP, RBM15B, RIT1, MESP2, DNAAF3, CHKA, MVD, MAB21L4, ACTA2, RPS26, TSPYL4, SLC24A1, TRIM54, ZNF768, COX5B, SMCHD1,
IMP4, NKX1-2, CYBC1, MFAP4, GFI1B, SLC2A13, GADD45GIP1, ZNF540, KTI12, COX8A, RHEB, OSCP1, CRIP1, FBXO10, ARX, DPT, CLVS2, CCDC163, UBE4B, PFDN2, PYGM, STIM2, SREK1IP1, LUC7L, TRIP11,
BDNF, ZNF33A, ZNF329, ATP2A2, IFRD1, DDA1, CD72, TMEM106C, ASIC3, TAPBP, CDON, GRID1, AP5B1, FLCN, FDX1, ENDOV, SGK3, GRIFIN, RAB3IL1, ZDHHC21, FGF18, CYB5B, UBR7, ZNF175, FAM13B,
GLUD1, SLC5A6, ZDHHC20, YTHDF1, CDH5, DGKZ, LRRC49, ZNF169, HSPE1, NRGN, ELOF1, NAE1, ZNF784, STK40, GK, ZNF141, KPNA7, MLH1, LRP6, SUCLG1, TMEM43, URI1, ACVRL1, POLE4, LPAR2,
RRAGC, FAM50A, PRKAR2A, EMC8, AGPS, PLEKHG6, LRFN2, ZNF235, PAGR1, VASP, ABHD13, HLF, GON4L, ZNF451, EIF3A, JAGN1, OLFM3, ZNF821, TMEM263, HOXC9, H1-5, QPRT, ENPP1, ITK, COQ6,
MIR1915HG, HSPB2, ISCU, AMPD2, BACE1, HES2, GOLT1A, APOC3, TTC19, RBPMS2, ZNF57, VPS50, FGFR1, CACNA2D4, TMEM50B, FAU, EIF1, ATOSB, TRMT6, PMS1, SLC38A8, CD244, ANGPTL4, ZFHX4, INF2,
NOL4L, CHURC1-FNTB, C16orf86, DELE1, TMEM268, DAP, CBX8, MISP3, SLC12A1, PYGL, ZNF282, MAP2, ICE2, ALG5, YWHAB, RFNG, ERBIN, RB1CC1, IL17RA, ZNF14, CUL4A, ZBED5, LRRC71, HDAC4, TNIP2,
EPB41L4A, BBLN, PABPC1, ACTBL2, AP1AR, ARL14EP, RPS6KA1, SH3PXD2B, ENSA, POLR1G, PROM1, ITPR2, PLA2G4B, SIN3A, TMEM80, CRTAP, PPM1L, ENPP3, FPGS, LRGUK, INPPL1, PDPR, SLC22A4, ABCF2, MYH14,
ALKBH3, LY75, CEBPZ, MYCBP2, METTL14, CRKL, PATL2, EHMT1, LHX1, HMBOX1, CD68, DUSP23, SPINK5, RPS6KA2, SYNE1, SAMD12, HLA-DRB1, TAF3, TYSND1, CHRNA2, EXOC4, ARAP3, NFATC2IP, TRNAU1AP, COPS2,
WNK1, NUAK2, DYDC1, RETREG2, SLC27A1, BMPR1A, NKTR, PSAPL1, PLD2, PDZD2, TP53, INTS7, CDC25A, SPR, SLC2A10, IRAK4, SLC25A45, CERS5, SCGN, NEDD1, BMP4, TPX2, ANKRD18A, MPP3, EPS15,
PAWR, MASTL, DUSP11, PCDH10, SLC34A3, MYSM1, PLCL1, MKLN1, PGM2L1, ORMDL2, SLC7A10, HSPA13, PI4KB, TRMO, SLC7A2, DUSP2, SPA17, RPL18, TMEM25, POLR3B, TAF2, EIF5A2, SAMD11, NRARP, VPS11,
CLCN2, APOA1, RPS14, PLEKHA8, KRTCAP3, DNAJC8, NFYA, DHX29, MTURN, ZNF24, GRHL1, CDH24, TMBIM1, CLCN6, PLXDC2, CACYBP, RAB1A, YAF2, FECH, ECE2, KITLG, CHST13, NFIA, H2BC14, ANK1,
MERTK, MRPL34, NKX3-2, YPEL2, URGCP, TSNAX-DISC1, MESP1, TRMT1, NCOA3, FANCL, PSMB3, KCND2, VPS4B, HDAC8, IQCN, RHOBTB3, ENTREP3, UQCRC1, CHCHD1, FAM133B, ABRAXAS2, ST6GALNAC6, NUP155, ARHGEF25, SF3B4,
RNGTT, LGALS8, PKD1L2, PENK, ZNF793, ANKRD12, MTX3, DNAH17, CPSF7, DENR, BNIP2, TOR1A, MEF2B, RAP1GAP, RNF146, LDLRAD3, GPR155, HSF2, RABGAP1, REPS2, RBL1, SMIM12, TMED10, RUVBL1, ZNF354A,
RGS19, MACC1, ACVR1, HDAC5, GRAMD1C, PLCB4, NAPA, SEC63, BRWD1, RNF121, HDAC1, GEMIN5, WDR4, ST3GAL4, WDFY3, THRB, IPMK, KLK1, FOSB, SCN3A, MARK3, ATP23, ANKLE1, NRN1L, COCH,
ITGBL1, TES, SLC25A12, SNRPD2, TOB2, DNTTIP2, PRSS23, PARPBP, VMAC, DCAF17, AKAP5, POC1B-GALNT4, SPATA33, COQ10B, NID1, AK1, CCN1, RBM23, FBN3, TMEM52, ZNF205, SLC26A11, IPO13, CDCA4, HAP1,
FRMD4A, CDKN1B, USH1G, ATG4B, SLX4, CHERP, BMP1, PIK3R2, FBXW9, METTL26, TBC1D4, PER3, DIO2, LRRK2, SKIC3, CLCN5, TCP1, CCT7, RIOK3, PAQR6, ELOVL3, ZNF497, WDR26, HINT3, ZBED10P,
EGR2, SIAE, SUPT5H, TMX4, TATDN1, CXXC4, SRRM5, GCC2, CUL5, METTL23, CFAP276, CIRBP, RELB, OXLD1, HEYL, RPL14, RETSAT, GH1, TWSG1, LBX2, ZBTB14, XRRA1, ALAD, CNDP2, ARL6IP4,
ACAP1, SLC7A3, FUBP1, ARMCX5, NME6, MED29, KCNN1, CCDC142, SLAMF7, LRRC23, LKAAEAR1, TRIM44, RASSF8, NIT1, KLHL22, ZNF646, ARMCX3, CRCP, CHM, PTGFR, IL13RA1, PPA1, MB21D2, LINS1, EFNA4,
PDX1, MSH5, ALS2CL, RNF126, KLHL23, NETO2, NUTM1, PSMG2, ALDH1B1, TEDC2, SFMBT1, IGFL4, HEMK1, DTD2, ARHGAP28, TYW3, LYPD1, SLC35B4, PDCD1LG2, BNIP1, CRIPAK, NALF1, CT62, PPFIA1, ARHGAP27,
CREB5, ARL4C, TRAPPC13, ZNF774, SOX17, SMDT1, BMP8A, PIAS4, RBCK1, GNG3, PSRC1, CRLF3, PYGO2, MYO7A, TMEM231, CHLSN, JRK, MRRF, S100A16, ZNF440, SPSB2, FAN1, ABCA2, RHCG, PKNOX1,
SGO1, HEXB, VPS45, ZDHHC7, SSR4, NRIP2, HIVEP3, ULBP2, RITA1, THAP10, DTWD2, WDR75, CENPB, FBXL5, C1QBP, LZTS2, CZIB, MTHFD2L, SMIM10L2B, UEVLD, CRNKL1, CD320, STAT6, GMNC, H2AZ2,
TFB2M, DPH3, TBC1D10C, NR5A1, LRRC8E, CCDC87, PEX11A, CDK6, ZFP37, FREM2, PSMA4, RBM47, POFUT2, NGRN, EXOSC10, RNF44, SBNO1, MYEF2, PADI2, USP3, NAA16, PRR5, TMEM130, FEM1C, UBE2D3,
RFT1, EYA3, CAMK2G, FITM2, C19orf47, NUP133, LSM1, RAB20, THBS3, CACNB3, CD93, SPRED1, IKZF2, ELAC1, USP35, CCN2, CCDC194, DLG5, PIAS3, ACOXL, POT1, RRAS, GOLGB1, MLF1, ZCCHC9,
DDX55, WIPF1, TIMELESS, CCDC85B, PNPLA3, SMU1, ZNF669, MBOAT2, TAMALIN, CFB, TRBJ2-4, ZNF300, NFS1

Transcription factor: CHD2 (chromodomain helicase DNA binding protein 2)
